Organism: Xenopus tropicalis
Source: Gene Ontology annotations
Aspect: biological process
Evidence codes: ISS sequence or structural similarity

Genes annotated directly (1):
- ntmt1 (N-terminal Xaa-Pro-Lys N-methyltransferase 1): acts upstream of or within, ISS

GO term: N-terminal peptidyl-proline dimethylation
The methylation of the N-terminal proline of proteins to form the derivative N,N-dimethyl-L-proline.
Identifier: GO:0018016
Parent terms: is a N-terminal protein amino acid modification
